HIR complex
Rattus norvegicus, Gene Ontology annotations

A protein complex proposed to be involved in replication-independent nucleosome assembly, by promoting histone deposition onto DNA. For example, in Saccharomyces, the complex contains Hir1p, Hir2p, Hir3p, and Hpc2p.

Identifier: GO:0000417
Synonyms: HIRA complex
Parent terms: is a protein-containing complex
Aspect: cellular component
Evidence codes: IEA electronic annotation; ISO sequence orthology

Genes annotated directly (4):
- Ubn1 (ubinuclein 1): part of, IEA; ISO
- Hira (histone cell cycle regulator): part of, ISO
- Ubn2 (ubinuclein 2): part of, ISO
- Cabin1 (calcineurin binding protein 1): part of, ISO
